GO term: double-stranded DNA endonuclease activity
Species: Caenorhabditis elegans
Database: Gene Ontology annotations
Description: Catalysis of the hydrolysis of ester linkages within a double-stranded DNA molecule by creating internal breaks.
Identifier: GO:1990238
Synonyms: double-stranded DNA endodeoxyribonuclease activity
Parent terms: is a DNA endonuclease activity; is a hydrolase activity, acting on ester bonds
Aspect: molecular function
Evidence codes: IDA direct assay

Genes annotated directly (1):
- cps-6 (Endonuclease G, mitochondrial): enables, IDA PMID:27346342
